Organism: Homo sapiens
Source: Harmonizome dataset DGIdb Drug Targets 2026
Set type: drug
Association: protein-drug associations by data aggregation and curation
Measurement: association by data aggregation

Genes (13):
GRK2, NSD2, CTDSP1, CASP6, WRN, POLH, POLB, CBX1, POLI, POLK, BAZ2B, KDM4A, EHMT2

Set: CHEMBL:CHEMBL258756
Link: https://dgidb.org/results?searchType=drug&searchTerms=CHEMBL:CHEMBL258756
